nucleobase transport
Pseudomonas aeruginosa PAO1, Gene Ontology annotations

The directed movement of a nucleobase, any nitrogenous base that is a constituent of a nucleoside, nucleotide, or nucleic acid, into, out of or within a cell, or between cells, by means of some agent such as a transporter or pore.

Identifier: GO:0015851
Synonyms: nucleobase transmembrane transport
Parent terms: is a nitrogen compound transport
Child terms with annotated genes: purine nucleobase transport (6); pyrimidine nucleobase transport (2)
Aspect: biological process
Evidence codes: IEA electronic annotation

Genes annotated directly: involved in, IEA (4):
- PA0352 (transporter)
- PA1507 (transporter)
- PA0166 (transporter)
- PA2938 (transporter)

Further genes annotated to more specific terms (4):
codB PA1519 PA4719 uraA
